renal albumin absorption
Bos taurus, Gene Ontology annotations

A renal system process in which albumin is taken up from the collecting ducts, glomerulus and proximal and distal loops of the nephron.

Identifier: GO:0097018
Parent terms: is a renal protein absorption
Aspect: biological process
Evidence codes: IEA electronic annotation

Genes annotated directly (1):
- EDNRA (endothelin receptor type A): involved in, IEA
